Organism: Rattus norvegicus
Source: Rat Genome Database disease ontology annotations
Evidence codes: ISO sequence orthology; ISS sequence or structural similarity

Genes annotated directly (2):
- Sumf1 (sulfatase modifying factor 1): ISS from MouseDO
- Sumf2 (sulfatase modifying factor 2): ISO from ClinVar

Disease: mucosulfatidosis
A sphingolipidosis that is characterized by leukodystrophy, ichthyosis, skeletal abnormalities and shortened life expectancy and has material basis in mutation in the SUMF1 gene that results in deficiency in multiple sulfatase enzymes.
Identifier: DOID:0050441
Synonyms: juvenile sulfatidoses; juvenile sulfatidosis; MSD; multiple sulfatase deficiencies; multiple sulfatase deficiency; multiple sulfatase deficiency disease
Parent terms: is a autosomal recessive disease; is a sphingolipidosis; is a Sulfatidosis
